GOBP_RNA_SPLICING_VIA_ENDONUCLEOLYTIC_CLEAVAGE_AND_LIGATION
Homo sapiens, MSigDB 2026.2.Hs, GO biological process

RNA splicing, via endonucleolytic cleavage and ligation

Exact source: GO:0000394

Members (15):
- CLP1 (cleavage factor polyribonucleotide kinase subunit 1)
- DDX1 (DEAD-box helicase 1)
- ERN1 (endoplasmic reticulum to nucleus signaling 1)
- PYROXD1 (pyridine nucleotide-disulphide oxidoreductase domain 1)
- RTCB (RNA 2',3'-cyclic phosphate and 5'-OH ligase)
- RTRAF (RNA transcription, translation and transport factor)
- TRPT1 (tRNA phosphotransferase 1)
- TSEN15 (tRNA splicing endonuclease subunit 15)
- TSEN2 (tRNA splicing endonuclease subunit 2)
- TSEN34 (tRNA splicing endonuclease subunit 34)
- TSEN54 (tRNA splicing endonuclease subunit 54)
- TSLIG1 (tRNA splicing ligase complex subunit 1)
- TSLIG2 (tRNA splicing ligase complex subunit 2)
- TSLIG3A (tRNA splicing ligase complex subunit 3A)
- TSLIG3B (tRNA splicing ligase complex subunit 3B)
